# proteinogenic amino acid catabolic process

Organism: Homo sapiens
Source: Harmonizome dataset GO Biological Process Annotations 2025
Set type: biological process
Association: gene-biological process associations from curated gene annotations
Measurement: association by literature curation

Genes (16):
AGXT, AMDHD1, AMT, CARNMT1, CARNS1, CDO1, GCSH, GLDC, HAL, HECA, HNMT, LOC102724560, SBDS, SDSL, SHMT1, UROC1

Link: http://amigo.geneontology.org/amigo/term/GO:0170040
